Transcription factor: NR1I3 (nuclear receptor subfamily 1 group I member 3)
Species: Homo sapiens
Database: ChEA3 tissue library, brain
Content: genes co-expressed with the factor in samples of this tissue

Co-expressed genes (300):
GSTA1, MAP2K6, LAMTOR5, HSBP1, LYZL6, PCBP2P3, SNRPGP14, OR51B3P, TNFRSF9, AICDA, CNOT9, TRAPPC2, GOLGA2P2Y, CYP2B6, SAG, SLC25A45, F2RL3, FNTAP1, PAN3, LRRC10, SNX29P2, KIR3DX1, TMEM236, SPN, NME7,
PIGR, AC018463.5, POT1, DSG3, LRMDA, AKR1D1, AC025335.1, PGBD4, C5AR2, ZNF208, ANGPT4, UGT2A1, PDE6A, MORC1, SH2D3A, ITGA6, AL365202.1, PTPN7, ZNF123P, TRIM72, IKZF3, ACER1, APOOL, KLRK1, CCDC152,
KCNG4, CRX, SCYL3, CD160, C1orf167, KCNJ14, LRRC74B, TPTE2P6, SACK1F, SLC28A2, NPFFR1, NUGGC, GGT6, RP11-791G16.2, FAM3B, ZNG1C, Z97634.3, TOMM40L, ORC6, CCDC122, RP11-154D6.2, VWA5B1, HAMP, ZBTB8B, TMSB15A,
OLA1P2, AL354828.2, C1orf56, DNMT3A, CTCFL, CD180, STMP1, IYD, HCAR1, EMP2, ZNF286A, LRRC37A5P, CCL28, G6PC1, BPIFB1, AC110926.4, LTBR, IAH1, GCNT3, TMEM40, WFDC1, FER1L5, GSDMA, GBP6, CASP2,
ZNF333, KIAA1210, TCF23, LGSN, SLIRP-OT1, FAM110D, TMEM105, ZNF321P, CNR2, MTHFD2P1, CCDC27, SPATA17, TNFAIP8, FGD2, SRGAP1, NDUFA12, ETFBKMT, RPS2P45, NOX1, LIAS, MIXL1, TMEM154, MEFV, SLC29A4, ANAPC15,
RNF125, SLFN12L, PTGIR, MOGAT3, RP5-1000K24.2, RP11-307A17.2, AMD1P4, CMB9-22P13.1, RP11-231P20.6, ZNF665, HYPK, AC111200.2, XKR5, LSM12, CEACAM1, CABP4, CCNB3P1, SCIN, KCNA7, KAT7, SEC14L6, RP11-628J14.1, MIX23, CYP4F8, RHD,
CTC-281F24.3, KCNK6, RP11-1035H13.3, RP11-15G8.1, TSLIG3C, CENPK, ACTBP8, ZC3H12D, RP11-113I24.1, OCLN, TOR1AIP2, ZKSCAN3, PROSER3, CHST12, SRP14, TRIM73, RO60, RP11-331G2.6, AC156455.2, NMNAT1, RASSF6, CLN3, NIBAN3, CA5A, DENND2C,
RP11-286N22.8, TRIM7, TMEM45B, ASZ1, ZNF487, RP1-296G17.3, C14orf119, MDM4, LYL1, FFAR2, RP11-153I24.5, XXBAC-BCX105G6.12, MMS22L, SHISAL2A, PPM1N, FCRL2, CDH17, VAV1, LCMT2, SLC27A5, MARCKSL1P2, ATP8B3, CYP1A2, DAAM1, SMG1P4,
PRRG4, ZNF793, OTOA, OTUD6A, ZNF442, NCMAP, PDILT, RP11-515E23.1, CKS2, RP11-153M7.3, ADH4, CCDC38, INMT, IL40, CCDC24, ACVR2B, TMPRSS11B, GRAMD4P3, GFI1B, MEIOC, RP11-358L22.2, OR7D2, ZNF556, ARID2, BSND,
RGPD5, MTPAP, HNRNPA1P40, CIITA, GCM1, HPSE, AP003068.18, FRG1HP, SENP7, TRA2A, RP11-24B13.2, BNIP3P1, FANCD2, CYP2B7P, GALR1, PSMD10P2, IQCN, WNT9B, GABPB2, KRT15, CD209, RP11-549A6.1, IL10, ERN2, KCNMB1,
CTD-2311M21.2, CPEB1, MARVELD2, NBR2, MRPS17P1, CLEC4C, TLCD2, MCOLN2, STMND1, NANOG, GIPR, EYA3, DNAJB13, NEK8, ABHD18, RP11-386I23.1, HOGA1, DYNAP, LIPH, NOG, ZBTB25, APOBEC3A, ARSK, SRSF3, EXD1,
PLAC8, LILRA2, FUT2BP, ZNF101, TASL, RAB3D, USHBP1, C6orf132, C4orf36, RNFT2, ZNF430, SPC24, PCDHB1, RHOXF2B, RP3-499B10.3, CCDC187, TNFSF14, PPP5D1P, CA5B, CTD-2521M24.4, SLC25A48, MTND1P23, CLNK, DAND5, RP11-74M13.4
